immunodeficiency 42
Xenopus laevis, Alliance of Genome Resources disease annotations

A primary immunodeficiency disease characterized by onset in infancy of increased susceptibility to mycobacterial and candidal infections that has material basis in homozygous or compound heterozygous mutation in the RORC gene on chromosome 1q21.3.

Identifier: DOID:0111940
Synonyms: autosomal recessive mendelian susceptibility to mycobacterial diseases due to complete RORgamma receptor deficiency; autosomal recessive MSMD due to complete RORgamma receptor defiency; autosomal recessive primary immunodeficiency due to RORC mutation; IMD42
Parent terms: is a autosomal recessive disease; is a primary immunodeficiency disease
Evidence codes: IEA electronic annotation

Associated genes (2):
- rorc.L (RAR related orphan receptor C L homeolog): implicated via orthology, IEA based on RORC (Hsa)
- rorc.S (RAR related orphan receptor C S homeolog): implicated via orthology, IEA based on RORC (Hsa)
